Organism: Homo sapiens
Source: Gene Ontology annotations
Aspect: biological process
Evidence codes: IDA direct assay; IEA electronic annotation; IMP mutant phenotype; ISS sequence or structural similarity; TAS traceable author statement

Genes annotated directly (14):
- FERMT1 (FERM domain containing kindlin 1): involved in, IEA
- RAB23 (RAB23, member RAS oncogene family): involved in, IMP PMID:22365972
- CHP1 (calcineurin like EF-hand protein 1): involved in, IDA PMID:10593895
- SUMO1 (small ubiquitin like modifier 1): involved in, IDA (has input ATF7) PMID:17264123
- YWHAE (tyrosine 3-monooxygenase/tryptophan 5-monooxygenase activation protein epsilon): involved in, IDA (part of positive regulation of hippo signaling) PMID:11118213
- SUFU (SUFU negative regulator of hedgehog signaling): involved in, TAS (has input GLI1) PMID:11001584
- CABP1 (calcium binding protein 1): involved in, ISS
- UFM1 (ubiquitin fold modifier 1): involved in, IMP PMID:28393202
- CD36 (CD36 molecule (CD36 blood group)): involved in, IEA
- MDFIC (MyoD family inhibitor domain containing): involved in, ISS; IEA
- NFKBIA (NFKB inhibitor alpha): involved in, IMP (part of negative regulation of transcription by RNA polymerase II; has input NFKB1; part of negative regulation of macrophage derived foam cell differentiation) PMID:16938301
- SIRT6 (sirtuin 6): involved in, ISS; IEA
- YWHAB (tyrosine 3-monooxygenase/tryptophan 5-monooxygenase activation protein beta): involved in, IDA (has input HDAC4; part of positive regulation of transcription by RNA polymerase II; has input HDAC5; part of positive regulation of transcription by RNA polymerase II) PMID:10869435; IDA PMID:17974916
- APOD (apolipoprotein D): involved in, IDA (happens during platelet-derived growth factor receptor signaling pathway) PMID:14551159

GO term: negative regulation of protein import into nucleus
Any process that stops, prevents, or reduces the frequency, rate or extent of the movement of proteins from the cytoplasm into the nucleus.
Identifier: GO:0042308
Synonyms: down regulation of protein import into nucleus; down-regulation of protein import into nucleus; downregulation of protein import into nucleus; negative regulation of protein import into cell nucleus; negative regulation of protein transport from cytoplasm to nucleus; negative regulation of protein-nucleus import
Parent terms: is a regulation of protein import into nucleus; is a negative regulation of nucleocytoplasmic transport; is a negative regulation of intracellular protein transport; is a negative regulation of protein localization to nucleus
Regulates: negatively regulates protein import into nucleus
